regulation of meiotic cell cycle process involved in oocyte maturation
Mus musculus, Gene Ontology annotations

Any process that modulates the frequency, rate or extent of meiotic cell cycle process involved in oocyte maturation.

Identifier: GO:1903538
Parent terms: is a regulation of cell cycle process; is a regulation of reproductive process
Regulates: regulates meiotic cell cycle process involved in oocyte maturation
Child terms with annotated genes: negative regulation of meiotic cell cycle process involved in oocyte maturation (1)
Aspect: biological process
Evidence codes: IMP mutant phenotype

Genes annotated directly (2):
- Ppp2r1a (protein phosphatase 2, regulatory subunit A, alpha): acts upstream of or within, IMP PMID:24899574
- Ythdf2 (YTH N6-methyladenosine RNA binding protein 2): involved in, IMP PMID:28867294

Further genes annotated to more specific terms (1):
- Grb14 (growth factor receptor bound protein 14)
